Organism: Rattus norvegicus
Source: Alliance of Genome Resources disease annotations
Evidence codes: IEA electronic annotation

Associated genes (1):
- Adsl (adenylosuccinate lyase): implicated via orthology, IEA based on ADSL (Hsa), adsl-1 (Cel)

Disease: adenylosuccinase lyase deficiency
An amino acid metabolic disorder that is characterized by microcephaly, aggressive behavior, cerebellar hypoplasia and seizures, has material basis in autosomal recessive inheritance of mutation in the ADSL gene resulting in adenylosuccinate lyase deficiency.
Identifier: DOID:0050762
Synonyms: adenylosuccinase deficiency; adenylosuccinate lyase deficiency; ADSLD; ADSL deficiency; succinylpurinemic autism
Parent terms: is a autistic disorder; is a purine-pyrimidine metabolic disorder; is a amino acid metabolic disorder
